Organism: Homo sapiens
Source: Enrichr library Virus-Host PPI P-HIPSTer 2020
Set type: human proteins that interact, or are predicted to interact, with a virus or viral protein
Resource: http://phipster.org/

Genes (40):
APP ARHGEF4 ATM B2M BAG3 BRD4 CDK2 CSNK2A1 CTNNB1 DYNLL1 EGFR ELAVL1 FN1 GRB2 GSK3B HNRNPA1 HNRNPA2B1 HNRNPA3 HNRNPDL HNRNPR HSP90AA1 LILRB1 LRRK2 NPM1 NUCLEOLIN
PABPC1 PCNA PFAS PTBP2 RB1 RBL1 RBL2 RPL24 SRC SRSF5 STAT1 STAT3 SYVN1 U2AF2 VCAM1

Gene list: Human papillomavirus type 97 E2 protein
